Organism: Homo sapiens
Source: Harmonizome dataset HPO Gene-Disease Associations
Set type: phenotype
Association: gene-phenotype associations by mapping disease genes to disease phenotypes
Measurement: association by data aggregation

Genes (85):
- KIF7 (kinesin family member 7)
- SUMF1 (sulfatase modifying factor 1)
- FGF10 (fibroblast growth factor 10)
- CREBBP (CREB binding lysine acetyltransferase)
- SLC26A2 (solute carrier family 26 member 2)
- IHH (Indian hedgehog signaling molecule)
- MIPOL1 (mirror-image polydactyly 1)
- PALB2 (partner and localizer of BRCA2)
- FANCG (FA complementation group G)
- EZH2 (enhancer of zeste 2 polycomb repressive complex 2 subunit)
- GATA4 (GATA binding protein 4)
- SATB2 (SATB homeobox 2)
- SETBP1 (SET binding protein 1)
- RAB23 (RAB23, member RAS oncogene family)
- HOXD13 (homeobox D13)
- TBX5 (T-box transcription factor 5)
- SCARF2 (scavenger receptor class F member 2)
- MED12 (mediator complex subunit 12)
- FANCA (FA complementation group A)
- FANCC (FA complementation group C)
- BMP2 (bone morphogenetic protein 2)
- EP300 (EP300 lysine acetyltransferase)
- FLNB (filamin B)
- FGF9 (fibroblast growth factor 9)
- XYLT1 (xylosyltransferase 1)
- SALL4 (spalt like transcription factor 4)
- FANCD2 (FA complementation group D2)
- GPC3 (glypican 3)
- PTCH2 (patched 2)
- PCNT (pericentrin)
- LMBR1 (limb development membrane protein 1)
- SHH (sonic hedgehog signaling molecule)
- SUFU (SUFU negative regulator of hedgehog signaling)
- ACAN (aggrecan)
- FANCM (FA complementation group M)
- NSD1 (nuclear receptor binding SET domain protein 1)
- FANCF (FA complementation group F)
- RPS19 (ribosomal protein S19)
- GDF5 (growth differentiation factor 5)
- CANT1 (calcium activated nucleotidase 1)
- G6PC3 (glucose-6-phosphatase catalytic subunit 3)
- INPPL1 (inositol polyphosphate phosphatase like 1)
- FGFR2 (fibroblast growth factor receptor 2)
- COL2A1 (collagen type II alpha 1 chain)
- RPL11 (ribosomal protein L11)
- RPL15 (ribosomal protein L15)
- CHD7 (chromodomain helicase DNA binding protein 7)
- SNIP1 (Smad nuclear interacting protein 1)
- ACVR1 (activin A receptor type 1)
- FANCI (FA complementation group I)
- SNX3 (sorting nexin 3)
- FANCB (FA complementation group B)
- SLX4 (SLX4 structure-specific endonuclease subunit)
- MSX2 (msh homeobox 2)
- RPL5 (ribosomal protein L5)
- B3GAT3 (beta-1,3-glucuronyltransferase 3)
- FANCE (FA complementation group E)
- RBM8A (RNA binding motif protein 8A)
- PTCH1 (patched 1)
- SRCAP (Snf2 related CREBBP activator protein)
- ROR2 (ROR family WNT receptor 2)
- RAD51C (RAD51 paralog C)
- FLNA (filamin A)
- GPC4 (glypican 4)
- LIG4 (DNA ligase 4)
- GLI3 (GLI family zinc finger 3)
- FGFR3 (fibroblast growth factor receptor 3)
- BRCA2 (BRCA2 DNA repair associated)
- NOG (noggin)
- SF3B4 (splicing factor 3b subunit 4)
- NSUN2 (NOP2/Sun RNA methyltransferase 2)
- ERCC4 (ERCC excision repair 4, endonuclease catalytic subunit)
- FANCL (FA complementation group L)
- EPHX1 (epoxide hydrolase 1)
- SALL1 (spalt like transcription factor 1)
- FGFR1 (fibroblast growth factor receptor 1)
- USP9X (ubiquitin specific peptidase 9 X-linked)
- CHSY1 (chondroitin sulfate synthase 1)
- SEMA3E (semaphorin 3E)
- WNT5A (Wnt family member 5A)
- BRIP1 (BRCA1 interacting DNA helicase 1)
- MEGF8 (multiple EGF like domains 8)
- PTEN (phosphatase and tensin homolog)
- HOXA13 (homeobox A13)
- TBC1D24 (TBC1 domain family member 24)

Gene set: abnormality of thumb phalanx
A structural anomaly of one or more phalanges of the thumb. (Human Phenotype Ontology, HP_0009602)
Link: http://compbio.charite.de/hpoweb/showterm?id=HP:0009602
